hereditary fructose intolerance syndrome
Rattus norvegicus, Rat Genome Database disease ontology annotations

A carbohydrate metabolic disorder characterized by recurrent vomiting, abdominal pain, and hypoglycemia that may be fatal after introduction of fructose or sucrose to the diet that has material basis in homozygous or compound heterozygous mutation in the aldolase B gene (ALDOB) on chromosome 9q31.

Identifier: DOID:9869
Synonyms: ALDOB deficiencies; ALDOB Deficiency; ALDOB-RELATED CONDITION; aldolase B deficiencies; Aldolase B Deficiency; fructosaemia
Parent terms: is a syndrome; is a Fructose Metabolism, Inborn Errors
Evidence codes: ISO sequence orthology

Genes annotated directly (3):
- Aldoa (aldolase, fructose-bisphosphate A): ISO PMID:25637246
- Aldob (aldolase, fructose-bisphosphate B): ISO from OMIM; ISO from ClinVar PMID:10024431; ISO from CTD PMID:15733923; 1 more | susceptibility, ISO PMID:15532022
- Khk (ketohexokinase): treatment, ISO PMID:29533924
